Disease: hereditary spastic paraplegia 35
Species: Saccharomyces cerevisiae S288C
Database: Alliance of Genome Resources disease annotations
Description: A hereditary spastic paraplegia that has material basis in mutation in the FA2H gene on chromosome 16q23.1.
Identifier: DOID:0110786
Synonyms: autosomal recessive spastic paraplegia 35; autosomal recessive spastic paraplegia 35, with or without neurodegeneration; autosomal recessive spastic paraplegia type 35; dysmyelinating leukodystrophy and spastic paraparesis; dysmyelinating leukodystrophy and spastic paraparesis with or without dystonia; FA2H-RELATED CONDITION
Parent terms: is a autosomal recessive disease; is a hereditary spastic paraplegia
Evidence codes: IEA electronic annotation

Associated genes (1):
- SCS7 (fatty acid alpha-hydroxylase): implicated via orthology, IEA based on FA2H (Hsa), Fa2h (Dme), Fa2h (Mmu)
